Pathway: Mirtazapine H1-Antihistamine Action
Species: Mus musculus
Database: SMPDB, Enrichment Map gene sets
Identifier: SMP0062885
Note: members projected from human orthologs

Genes (8):
Gng2, Prkcb, Nfkb1, Plcb1, Hrh1, Itpr1, Gnaq, Gnb1
